# axonal spine

Organism: Homo sapiens
Source: Harmonizome dataset COMPARTMENTS Text-mining Protein Localization Evidence Scores
Set type: cellular component
Association: protein-cellular component associations from automated text-mining of biomedical literature
Measurement: association by text-mining

A spine that originates from the axon, usually from the initial segment. (Gene Ontology, GO_0044308)

Genes (11):
MARCHF7 SHANK2 CA13 NGFR ANK3 CA4 GAP43 PVALB NPY TH ENO2
